Organism: Homo sapiens
Source: Harmonizome dataset ENCODE Transcription Factor Targets (part 3 of 4)
Set type: transcription factor
Association: target gene-transcription factor associations by binding of transcription factor near transcription start site of gene
Measurement: transcription factor DNA-binding by ChIP-seq

Genes, continued:
MPPE1, MPRIP, MPST, MPV17, MPV17L, MPV17L2, MPZ, MPZL1, MPZL3, MRAS, MRC2, MREG, MRFAP1, MRFAP1L1, MRGBP, MRGPRE, MRGPRX3, MRI1, MRM1, MRM2, MRM3, MRNIP, MROH6, MROH8, MRPL1,
MRPL10, MRPL12, MRPL13, MRPL14, MRPL15, MRPL16, MRPL17, MRPL18, MRPL19, MRPL2, MRPL20, MRPL21, MRPL22, MRPL23, MRPL23-AS1, MRPL24, MRPL27, MRPL28, MRPL3, MRPL30, MRPL32, MRPL33, MRPL34, MRPL35, MRPL36,
MRPL37, MRPL38, MRPL39, MRPL4, MRPL40, MRPL41, MRPL42, MRPL43, MRPL44, MRPL45, MRPL45P2, MRPL46, MRPL47, MRPL48, MRPL49, MRPL50, MRPL51, MRPL52, MRPL53, MRPL54, MRPL55, MRPL57, MRPL58, MRPL9, MRPS10,
MRPS11, MRPS12, MRPS14, MRPS15, MRPS16, MRPS17, MRPS18A, MRPS18C, MRPS2, MRPS21, MRPS23, MRPS24, MRPS25, MRPS26, MRPS27, MRPS28, MRPS30, MRPS31, MRPS33, MRPS34, MRPS35, MRPS5, MRPS6, MRPS7, MRPS9,
MRRF, MRS2, MRTFA, MRTFB, MRTO4, MS4A3, MS4A6A, MSANTD2, MSANTD3, MSANTD4, MSH2, MSH3, MSH4, MSH6, MSI2, MSL1, MSL2, MSLN, MSMO1, MSRA, MSRB1, MSRB2, MST1, MST1L, MST1P2,
MSTO1, MSTO2P, MSX1, MT1F, MT2A, MTA1, MTA2, MTA3, MTAP, MTARC1, MTARC2, MTBP, MTCH1, MTCH2, MTCP1, MTDH, MTERF1, MTERF2, MTERF3, MTERF4, MTF1, MTF2, MTFMT, MTFP1, MTFR1,
MTFR1L, MTFR2, MTG1, MTG2, MTHFD1, MTHFD1L, MTHFD2, MTHFD2L, MTHFR, MTHFS, MTHFSD, MTIF2, MTIF3, MTMR10, MTMR12, MTMR14, MTMR2, MTMR4, MTMR9, MTNAP1, MTO1, MTOR, MTPAP, MTPN, MTR,
MTRES1, MTREX, MTRF1L, MTRFR, MTRNR2L1, MTRNR2L10, MTRNR2L2, MTRNR2L6, MTRNR2L8, MTRR, MTSS1, MTSS2, MTTP, MTURN, MTUS1, MTX1, MTX2, MTX3, MUL1, MUM1, MUS81, MUTYH, MVB12A, MVD, MVK,
MVP, MXD1, MXD3, MXD4, MXRA7, MXRA8, MYADM, MYBBP1A, MYBL1, MYBL2, MYBPHL, MYC, MYCBP, MYCBP2, MYCN, MYCNOS, MYD88, MYDGF, MYG1, MYH10, MYH14, MYH7, MYH7B, MYH9, MYL12A,
MYL12B, MYL6, MYL6B, MYLIP, MYLK-AS1, MYLK3, MYLK4, MYNN, MYO15B, MYO18A, MYO18B, MYO19, MYO1B, MYO1C, MYO1E, MYO5B, MYO5C, MYO6, MYO7A, MYO9A, MYO9B, MYORG, MYPOP, MYRF, MYRF-AS1,
MYRIP, MYSM1, MZB1, MZF1, MZT1, MZT2A, MZT2B, N4BP1, N4BP2, N4BP2L1, NAA15, NAA16, NAA20, NAA25, NAA30, NAA35, NAA38, NAA40, NAA50, NAA80, NAAA, NAALADL1, NAB1, NAB2, NABP1,
NABP2, NACA, NACC1, NACC2, NADK, NADK2, NADSYN1, NAE1, NAF1, NAGA, NAGK, NAGLU, NAGPA, NAGS, NAMPT, NANOS1, NANP, NANS, NAP1L1, NAP1L4, NAPA, NAPB, NAPEPLD, NAPG, NAPRT,
NARF, NARS1, NARS2, NASP, NAT10, NAT14, NAT9, NAXD, NAXE, NBAS, NBEAL1, NBEAL2, NBL1, NBN, NBPF1, NBPF11, NBPF3, NBR1, NBR2, NCAPD2, NCAPD3, NCAPG, NCAPG2, NCAPH, NCAPH2,
NCBP1, NCBP2, NCBP3, NCDN, NCEH1, NCK1, NCK2, NCKAP1, NCKAP5L, NCKIPSD, NCLN, NCOA2, NCOA3, NCOA4, NCOA5, NCOA6, NCOA7, NCOR1, NCOR2, NCR1, NCR3LG1, NCSTN, NDC1, NDE1, NDEL1,
NDFIP1, NDRG1, NDRG2, NDRG3, NDST2, NDUFA1, NDUFA10, NDUFA11, NDUFA12, NDUFA13, NDUFA2, NDUFA3, NDUFA5, NDUFA6, NDUFA7, NDUFA8, NDUFA9, NDUFAB1, NDUFAF1, NDUFAF2, NDUFAF3, NDUFAF4, NDUFAF5, NDUFAF6, NDUFAF7,
NDUFAF8, NDUFB1, NDUFB10, NDUFB11, NDUFB2, NDUFB3, NDUFB5, NDUFB6, NDUFB7, NDUFB9, NDUFC1, NDUFC2, NDUFC2-KCTD14, NDUFS1, NDUFS3, NDUFS4, NDUFS5, NDUFS6, NDUFS7, NDUFS8, NDUFV2, NDUFV3, NEAT1, NECAB3, NECAP1,
NECAP2, NECTIN1, NECTIN2, NECTIN3, NECTIN3-AS1, NEDD1, NEDD4, NEDD4L, NEDD8, NEDD8-MDP1, NEIL1, NEIL2, NEK1, NEK2, NEK4, NEK7, NEK8, NEK9, NELFA, NELFB, NELFCD, NEMF, NEMP2, NENF, NEO1,
NET1, NEU1, NEU3, NEU4, NEURL2, NEURL4, NF1, NFAT5, NFATC2, NFATC2IP, NFATC3, NFATC4, NFE2, NFE2L1, NFE2L2, NFE2L3, NFIA, NFIC, NFIL3, NFKB1, NFKB2, NFKBIA, NFKBIB, NFKBID, NFKBIE,
NFKBIL1, NFRKB, NFS1, NFU1, NFX1, NFXL1, NFYA, NFYB, NFYC, NGEF, NGLY1, NGRN, NHEJ1, NHERF1, NHLRC2, NHLRC3, NHP2, NHSL1, NHSL1-AS1, NHSL3, NIBAN1, NIBAN2, NICN1, NICOL1, NID1,
NIF3L1, NIFK, NINJ1, NINL, NIP7, NIPA1, NIPA2, NIPAL1, NIPAL2, NIPBL, NIPSNAP1, NIPSNAP2, NIPSNAP3A, NIPSNAP3B, NISCH, NIT1, NIT2, NKAP, NKAPD1, NKAPP1, NKD1, NKIRAS1, NKIRAS2, NKRF, NKTR,
NKX3-1, NLE1, NLK, NLN, NLRP14, NLRX1, NMB, NMD3, NME1, NME1-NME2, NME2, NME3, NME4, NME6, NMNAT1, NMRAL1, NMRK1, NMT1, NMT2, NMUR1, NNMT, NOA1, NOB1, NOC2L, NOC3L,
NOC4L, NOCT, NOD1, NOL10, NOL11, NOL12, NOL3, NOL4L, NOL7, NOL8, NOL9, NOLC1, NOM1, NOP10, NOP14, NOP14-AS1, NOP16, NOP2, NOP53, NOP56, NOP58, NOP9, NOPCHAP1, NOS1AP, NOSIP,
NOTCH2, NOTCH2NLA, NOTUM, NOVA1, NOXA1, NPAS2, NPAT, NPB, NPC1, NPC1L1, NPC2, NPDC1, NPEPPS, NPHP1, NPHP3, NPHP3-ACAD11, NPHP3-AS1, NPLOC4, NPM1, NPM2, NPM3, NPRL2, NPRL3, NPTN, NPTXR,
NQO1, NQO2, NR0B2, NR1D1, NR1D2, NR1H2, NR1H3, NR1H4, NR2C1, NR2C2, NR2C2AP, NR2F1, NR2F6, NR3C2, NR4A2, NR4A3, NR5A1, NR6A1, NRAS, NRBF2, NRBP1, NRDC, NRDE2, NRF1, NRIP1,
NRM, NRSN2, NSA2, NSD2, NSD3, NSDHL, NSFL1C, NSL1, NSMAF, NSMCE1, NSMCE2, NSMCE3, NSMCE4A, NSMF, NSRP1, NSUN3, NSUN4, NSUN5, NSUN5P1, NSUN5P2, NSUN6, NT5C, NT5C2, NT5C3A, NT5DC1,
NT5DC2, NT5DC3, NT5E, NT5M, NTAN1, NTAQ1, NTHL1, NTMT1, NTN4, NTPCR, NUAK1, NUBP1, NUBP2, NUBPL, NUCB2, NUCKS1, NUCLEOLIN, NUDC, NUDCD1, NUDCD2, NUDCD3, NUDT1, NUDT12, NUDT13, NUDT15,
NUDT16, NUDT16L1, NUDT17, NUDT18, NUDT19, NUDT2, NUDT21, NUDT22, NUDT3, NUDT4, NUDT4B, NUDT5, NUDT7, NUDT8, NUDT9, NUF2, NUFIP1, NUFIP2, NUMA1, NUMB, NUP107, NUP133, NUP153, NUP155, NUP160,
NUP188, NUP205, NUP210, NUP214, NUP35, NUP37, NUP42, NUP43, NUP50, NUP54, NUP58, NUP62, NUP85, NUP88, NUP93, NUP98, NUPR1, NUS1, NUSAP1, NUTF2, NVL, NXF1, NXN, NXPE3, NXPH3,
NXT1, NYNRIN, OAF, OARD1, OAS3, OAT, OAZ1, OAZ2, OAZ3, OBI1, OBSL1, OCEL1, OCIAD1, OCLN, ODAD3, ODAD4, ODC1, ODF2, ODR4, OFD1, OGA, OGDH, OGFOD1, OGFOD2, OGFOD3,
OGFR, OGG1, OGT, OIP5, OIP5-AS1, OLA1, OLFML2A, OLMALINC, OMA1, ONECUT1, ONECUT3, OPA1, OPA3, OPHN1, OPLAH, OPN1SW, OPN3, OPRL1, OPTN, OR1I1, OR2T1, OR4F16, OR4F29, OR4F3, OR51B5,
OR51T1, OR52A1, OR52A5, OR6A2, ORAI1, ORAI2, ORAI3, ORC1, ORC2, ORC3, ORC4, ORC5, ORC6, ORM2, ORMDL1, ORMDL2, ORMDL3, OS9, OSBPL11, OSBPL2, OSBPL3, OSBPL6, OSBPL7, OSBPL8, OSCP1,
OSER1, OSGEP, OSGEPL1, OSGIN1, OSMR, OSR2, OST4, OSTC, OSTF1, OSTM1, OTUB1, OTUD3, OTUD4, OTUD5, OTUD6B, OTUD7B, OTULIN, OTX1, OVCA2, OXA1L, OXLD1, OXNAD1, OXR1, OXSM, OXSR1,
P2RX4, P2RX6, P2RY11, P2RY8, P3H1, P3H4, P4HA1, P4HA2, P4HB, PA2G4, PAAF1, PABIR1, PABIR3, PABPC1, PABPC1L, PABPC4, PABPN1, PACC1, PACRG, PACRGL, PACS1, PACS2, PACSIN2, PACSIN3, PAF1,
PAFAH1B1, PAFAH1B2, PAFAH1B3, PAFAH2, PAGR1, PAH, PAICS, PAIP1, PAIP2, PAK1, PAK1IP1, PAK2, PAK4, PALB2, PALM, PALM3, PALMD, PALS1, PALS2, PAM16, PAN2, PAN3, PAN3-AS1, PANK1, PANK2,
PANK3, PANK4, PANX1, PANX2, PAOX, PAPOLA, PAPOLG, PAPSS1, PAPSS2, PAQR3, PAQR4, PAQR8, PARD3, PARD6A, PARD6B, PARG, PARK7, PARL, PARN, PARP1, PARP10, PARP11, PARP16, PARP2, PARP3,
PARP4, PARP8, PARP9, PARPBP, PARS2, PARVA, PASK, PATJ, PATL1, PATZ1, PAWR, PAXBP1, PAXBP1-AS1, PAXIP1, PBDC1, PBLD, PBOV1, PBRM1, PBX2, PBX3, PCBD1, PCBD2, PCBP1, PCBP1-AS1, PCBP2,
PCBP4, PCCA, PCCB, PCDH9, PCED1A, PCED1B, PCF11, PCGF1, PCGF2, PCGF3, PCGF5, PCID2, PCIF1, PCK1, PCK2, PCLO, PCM1, PCMT1, PCMTD1, PCMTD2, PCNA, PCNA-AS1, PCNP, PCNT, PCNX1,
PCNX3, PCNX4, PCOTH, PCSK4, PCSK6, PCSK7, PCSK9, PCTP, PCYOX1, PCYOX1L, PCYT1A, PCYT2, PDAP1, PDCD10, PDCD11, PDCD2, PDCD2L, PDCD4, PDCD5, PDCD6, PDCD6IP, PDCD7, PDCL, PDCL3, PDE12,
PDE3B, PDE4A, PDE4C, PDE6D, PDE7A, PDE8A, PDE9A, PDF, PDGFA, PDGFB, PDGFC, PDHA1, PDHB, PDHX, PDIA3, PDIA4, PDIA5, PDIA6, PDIK1L, PDK1, PDK2, PDK3, PDLIM1, PDLIM2, PDLIM5,
PDLIM7, PDP1, PDP2, PDPK1, PDRG1, PDS5A, PDS5B, PDSS1, PDSS2, PDXDC1, PDXK, PDXP, PDZD7, PDZD8, PEA15, PEAK1, PEBP1, PECR, PEDS1, PEDS1-UBE2V1, PEF1, PEG10, PEG3, PELI1, PELI3,
PELO, PELP1, PEMT, PEPD, PER1, PER2, PER3, PERP, PET100, PET117, PEX1, PEX10, PEX11A, PEX11B, PEX12, PEX13, PEX14, PEX16, PEX19, PEX2, PEX26, PEX3, PEX39, PEX5, PEX6,
PEX7, PFAS, PFDN1, PFDN2, PFDN4, PFKFB1, PFKFB2, PFKFB4, PFKL, PFKM, PFN1, PFN2, PFN4, PGAM1, PGAM5, PGAP1, PGAP2, PGAP3, PGAP6, PGBD1, PGBD2, PGBD4, PGC, PGD, PGF,
PGGHG, PGGT1B, PGK1, PGLS, PGM1, PGM2, PGM2L1, PGM3, PGP, PGPEP1, PGRMC1, PGRMC2, PGS1, PHACTR4, PHAF1, PHAX, PHB1, PHB2, PHC1, PHC3, PHETA1, PHF1, PHF10, PHF11, PHF12,
PHF13, PHF14, PHF19, PHF20, PHF20L1, PHF21A, PHF23, PHF6, PHF7, PHF8, PHGDH, PHIP, PHKA2, PHKB, PHKG2, PHLDA1, PHLDA3, PHLDB1, PHLDB2, PHLDB3, PHLPP1, PHOSPHO2, PHOSPHO2-KLHL23, PHPT1, PHRF1,
PHTF1, PHTF2, PHYH, PHYHD1, PHYHIPL, PHYKPL, PI4K2A, PI4K2B, PI4KA, PI4KAP2, PIAS1, PIAS2, PIAS3, PIAS4, PIBF1, PICALM, PICK1, PIDD1, PIERCE1, PIEZO1, PIF1, PIGA, PIGB, PIGC, PIGF,
PIGG, PIGH, PIGK, PIGL, PIGN, PIGO, PIGP, PIGQ, PIGS, PIGT, PIGU, PIGV, PIGW, PIGX, PIGY, PIGZ, PIH1D1, PIH1D2, PIK3CA, PIK3R1, PIK3R2, PIK3R3, PIKFYVE, PILRB, PIM1,
PIM2, PIM3, PIMREG, PIN1, PINX1, PIP4K2B, PIP4K2C, PIP4P1, PIP4P2, PIP5K1A, PIP5K1B, PIP5K1C, PIPOX, PITHD1, PITPNA, PITPNB, PITPNC1, PITPNM1, PITRM1, PITX1, PJA2, PJVK, PKD1, PKD1L2, PKDCC,
PKHD1L1, PKIB, PKIG, PKLR, PKM, PKMYT1, PKN1, PKN2, PKNOX1, PKP2, PKP3, PKP4, PLA2G15, PLA2G4C, PLAAT5, PLAG1, PLAGL2, PLAU, PLBD2, PLCB1, PLCB3, PLCD3, PLCG1, PLCXD1, PLCXD2,
PLD1, PLD2, PLD3, PLEKHA1, PLEKHA2, PLEKHA3, PLEKHA5, PLEKHA7, PLEKHA8, PLEKHA8P1, PLEKHB1, PLEKHB2, PLEKHF2, PLEKHG2, PLEKHG3, PLEKHG4, PLEKHG6, PLEKHH1, PLEKHH2, PLEKHH3, PLEKHJ1, PLEKHM1P1, PLEKHM2, PLEKHM3, PLEKHN1,
PLEKHO2, PLGRKT, PLIN2, PLIN3, PLIN5, PLK1, PLK2, PLK3, PLK4, PLLP, PLOD1, PLOD2, PLOD3, PLPBP, PLPP1, PLPP3, PLPP5, PLPP6, PLPPR2, PLRG1, PLS1, PLS3, PLSCR1, PLSCR2, PLSCR3,
PLTP, PLXDC1, PLXNA2, PLXNA3, PLXNB1, PLXNB2, PLXNB3, PLXNC1, PLXND1, PM20D2, PMEL, PMF1, PMF1-BGLAP, PML, PMM1, PMM2, PMPCA, PMPCB, PMS1, PMS2, PMS2P1, PMS2P2, PMS2P3, PMS2P4, PMS2P5,
PNISR, PNKD, PNKP, PNMA1, PNMT, PNN, PNO1, PNP, PNPLA2, PNPLA3, PNPLA4, PNPLA6, PNPLA7, PNPLA8, PNPO, PNPT1, PNRC1, PNRC2, POC1A, POC1B, POC1B-GALNT4, POC5, PODNL1, POFUT1, POFUT2,
POFUT3, POFUT4, POGK, POGLUT1, POGLUT2, POGLUT3, POGZ, POLA2, POLB, POLD1, POLD2, POLD4, POLDIP2, POLDIP3, POLE, POLE2, POLE3, POLE4, POLG, POLG2, POLH, POLI, POLK, POLL, POLM,
POLQ, POLR1A, POLR1B, POLR1C, POLR1D, POLR1E, POLR1F, POLR1G, POLR1H, POLR2A, POLR2B, POLR2C, POLR2D, POLR2E, POLR2F, POLR2G, POLR2H, POLR2I, POLR2J, POLR2J2, POLR2J3, POLR2J4, POLR2K, POLR2L, POLR3A,
POLR3B, POLR3C, POLR3D, POLR3E, POLR3F, POLR3G, POLR3H, POLR3K, POLRMT, POM121, POM121C, POMK, POMP, POMT1, POMT2, POMZP3, PON2, PON3, POP1, POP4, POP5, POP7, POR, POT1, POU2F1,
POU2F3, POU3F1, POU3F2, PPA1, PPA2, PPARA, PPARD, PPARG, PPAT, PPBP, PPBPP2, PPCDC, PPCS, PPDPF, PPFIA1, PPFIA3, PPFIBP1, PPFIBP2, PPHLN1, PPIA, PPIB, PPIC, PPID, PPIF, PPIG,
PPIH, PPIL1, PPIL2, PPIL3, PPIL4, PPIL6, PPIP5K1, PPL, PPM1B, PPM1D, PPM1F, PPM1G, PPM1H, PPME1, PPOX, PPP1CA, PPP1CB, PPP1CC, PPP1R12A, PPP1R12B, PPP1R12C, PPP1R13B, PPP1R13L, PPP1R14A, PPP1R14B,
PPP1R15A, PPP1R15B, PPP1R16B, PPP1R2, PPP1R21, PPP1R26, PPP1R27, PPP1R35, PPP1R3C, PPP1R3D, PPP1R3E, PPP1R7, PPP1R8, PPP1R9A, PPP1R9B, PPP2CA, PPP2CB, PPP2R1A, PPP2R1B, PPP2R2A, PPP2R3C, PPP2R5A, PPP2R5B, PPP2R5C, PPP2R5D,
PPP2R5E, PPP3CA, PPP3CA-DT, PPP3CB, PPP3CC, PPP3R1, PPP4C, PPP4R1, PPP4R1L, PPP4R2, PPP4R3A, PPP4R3B, PPP4R4, PPP6C, PPP6R1, PPP6R3, PPRC1, PPT1, PPTC7, PPWD1, PQBP1, PRADC1, PRAM1, PRAME, PRAP1,
PRC1, PRCP, PRDM10, PRDM10-DT, PRDM15, PRDM4, PRDX1, PRDX2, PRDX3, PRDX4, PRDX5, PRDX6, PREB, PRELID1, PRELID2, PREPL, PRH1-PRR4, PRICKLE3, PRICKLE4, PRIM1, PRIM2, PRIMPOL, PRKAA1, PRKAA2, PRKAB1,
PRKAB2, PRKACA, PRKACB, PRKAG1, PRKAR1A, PRKAR1B, PRKAR2A, PRKAR2B, PRKCA, PRKCD, PRKCE, PRKCI, PRKCQ, PRKCSH, PRKCZ, PRKDC, PRKN, PRKRA, PRKRIP1, PRM1, PRM2, PRMT1, PRMT2, PRMT2IP, PRMT3,
PRMT5, PRMT7, PRMT9, PRNP, PROC, PROCA1, PRODH2, PRORP, PRORSD1P, PROS1, PROSER1, PROSER2, PROX1, PROZ, PRP4K, PRPF18, PRPF19, PRPF3, PRPF31, PRPF38A, PRPF38B, PRPF39, PRPF4, PRPF40A, PRPF40B,
PRPF6, PRPF8, PRPS1, PRPSAP1, PRPSAP2, PRR11, PRR12, PRR13, PRR14, PRR14L, PRR19, PRR35, PRR7, PRRC1, PRRC2C, PRRG2, PRRG4, PRRT2, PRSS16, PRSS27, PRTG, PRXL2A, PRXL2B, PRXL2C, PSAP,
PSAT1, PSCA, PSD, PSD3, PSEN1, PSENEN, PSIP1, PSKH1, PSMA1, PSMA2, PSMA3, PSMA3-AS1, PSMA4, PSMA5, PSMA6, PSMA7, PSMB1, PSMB10, PSMB2, PSMB3, PSMB4, PSMB5, PSMB6, PSMB7, PSMB8,
PSMC3, PSMC3IP, PSMC4, PSMC5, PSMC6, PSMD1, PSMD12, PSMD13, PSMD14, PSMD2, PSMD3, PSMD4, PSMD5, PSMD6, PSMD7, PSMD8, PSMD9, PSME1, PSME2, PSME3, PSME3IP1, PSME4, PSMG1, PSMG3, PSMG4,
PSPC1, PSPH, PSRC1, PSTK, PTAR1, PTBP1, PTBP2, PTBP3, PTCD1, PTCD2, PTCD3, PTDSS1, PTDSS2, PTEN, PTENP1, PTGDR2, PTGES2, PTGES3, PTGR1, PTGR2, PTGR3, PTK2, PTK2B, PTK6, PTK7,
PTMA, PTMS, PTOV1, PTP4A1, PTP4A2, PTPA, PTPDC1, PTPMT1, PTPN1, PTPN11, PTPN12, PTPN14, PTPN18, PTPN2, PTPN23, PTPN3, PTPN4, PTPN6, PTPN7, PTPN9, PTPRCAP, PTPRF, PTPRG, PTPRH, PTPRK,
PTPRN2, PTPRS, PTPRU, PTRH2, PTRHD1, PTS, PTTG1, PTTG1IP, PUDP, PUF60, PUM1, PUM3, PURA, PURB, PURG, PUS1, PUS10, PUS7, PUS7L, PUSL1, PVALEF, PVR, PWP1, PWP2, PWWP2A,
PWWP2B, PXDC1, PXK, PXMP2, PXN, PXT1, PXYLP1, PYCR1, PYCR2, PYCR3, PYGB, PYGL, PYGO2, PYM1, PYROXD1, PYROXD2, PYY, QARS, QDPR, QKI, QNG1, QPCTL, QPRT, QRICH1, QRSL1,
QSER1, QSOX1, QSOX2, QTGAL, QTMAN, QTRT1, R3HCC1, R3HCC1L, R3HDM1, R3HDM4, RAB10, RAB11A, RAB11B, RAB11FIP1, RAB11FIP2, RAB11FIP5, RAB12, RAB14, RAB17, RAB18, RAB1A, RAB1B, RAB20, RAB21, RAB22A,
RAB23, RAB24, RAB26, RAB28, RAB2A, RAB2B, RAB30, RAB32, RAB33A, RAB33B, RAB34, RAB35, RAB3A, RAB3D, RAB3GAP1, RAB3GAP2, RAB3IP, RAB40B, RAB40C, RAB42, RAB43, RAB4A, RAB4B, RAB4B-EGLN2, RAB5A,
RAB5B, RAB5IF, RAB6A, RAB7A, RAB8A, RAB8B, RAB9A, RABAC1, RABEP1, RABEP2, RABEPK, RABGAP1, RABGAP1L, RABGEF1, RABGGTA, RABGGTB, RABIF, RABL2A, RABL6, RAC1, RAC2, RACK1, RAD1, RAD17, RAD21,
RAD21-AS1, RAD21L1, RAD23A, RAD23B, RAD50, RAD51, RAD51AP2, RAD51C, RAD52, RAD54L, RAD9A, RAD9B, RADIL, RAE1, RAF1, RAI1, RAI14, RALA, RALB, RALBP1, RALGAPA1, RALGAPA2, RALGAPB, RALGDS, RALGPS2,
RALY, RAN, RANBP1, RANBP10, RANBP2, RANBP3, RANBP6, RANBP9, RANGAP1, RAP1A, RAP1B, RAP1GAP, RAP1GDS1, RAP2A, RAP2B, RAP2C, RAPGEF1, RAPGEF5, RAPGEF6, RAPH1, RARA, RARRES2, RARS1, RARS2, RASA1,
RASA2, RASA4CP, RASD1, RASGEF1C, RASGRP3, RASIP1, RASL10B, RASL11A, RASSF2, RASSF3, RASSF4, RASSF7, RASSF8, RASSF9, RAVER1, RAVER2, RB1, RB1CC1, RBAK, RBAK-RBAKDN, RBBP4, RBBP5, RBBP6, RBBP8, RBBP9,
RBCK1, RBFA, RBFOX2, RBIS, RBKS, RBL1, RBL2, RBM10, RBM12, RBM12B, RBM12B-AS1, RBM14, RBM14-RBM4, RBM15, RBM15B, RBM17, RBM18, RBM19, RBM22, RBM24, RBM25, RBM26, RBM26-AS1, RBM27, RBM28,
RBM3, RBM33, RBM34, RBM38, RBM39, RBM4, RBM42, RBM45, RBM48, RBM4B, RBM5, RBM6, RBM7, RBM8A, RBMS1, RBMX, RBMXL1, RBP4, RBP5, RBPJ, RBPMS, RBSN, RBX1, RC3H2, RCAN3,
RCAN3AS, RCBTB2, RCC1, RCC1L, RCC2, RCCD1, RCE1, RCHY1, RCN2, RCOR1, RCOR2, RCOR3, RCSD1, RD3, RDH10, RDH11, RDH14, RDX, RECQL4, RECQL5, REEP3, REEP4, REEP5, REEP6, REL,
RELA, RELCH, RELL1, RELL2, RELN, RELT, REPIN1, REPS1, RER1, RERE, RESF1, REST, RETREG2, RETREG3, RETSAT, REV1, REV3L, REX1BD, REXO1, REXO2, REXO4, RFC1, RFC2, RFC3, RFC4,
RFC5, RFESD, RFFL, RFK, RFNG, RFPL4B, RFT1, RFWD3, RFX1, RFX2, RFX3, RFX5, RFX7, RFXANK, RFXAP, RGL1, RGL2, RGL3, RGN, RGPD6, RGS19, RGS5, RGS9BP, RHAG, RHBDD1,
RHBDD2, RHBDD3, RHBDF2, RHBDL1, RHBG, RHCE, RHD, RHEB, RHNO1, RHOA, RHOB, RHOBTB1, RHOBTB3, RHOC, RHOF, RHOG, RHOQ, RHOT1, RHOT2, RHPN1, RHPN1-AS1, RHPN2, RIBC1, RIC1, RIC8A,
RIC8B, RICTOR, RIDA, RIF1, RIGI, RILP, RILPL1, RILPL2, RIMBP3B, RIMBP3C, RIMOC1, RIMS3, RIN1, RIN2, RIN3, RING1, RINL, RINT1, RIOK1, RIOK2, RIOK3, RIOX1, RIOX2, RIPK2, RIPK4,
RIPOR1, RIPOR3, RIT1, RITA1, RLF, RLIG1, RMC1, RMDN1, RMDN3, RMI1, RMI2, RMND1, RMND5A, RMND5B, RMP64, RMRP, RNASE2, RNASE2CP, RNASE4, RNASE7, RNASEH1, RNASEH2A, RNASEK, RNASEK-C17orf49, RNASET2,
RND1, RNF10, RNF103, RNF103-CHMP3, RNF11, RNF111, RNF113A, RNF114, RNF115, RNF121, RNF122, RNF123, RNF125, RNF126, RNF13, RNF130, RNF138, RNF138P1, RNF139, RNF141, RNF144A, RNF144B, RNF145, RNF146, RNF149,
RNF151, RNF166, RNF167, RNF168, RNF169, RNF170, RNF181, RNF185, RNF187, RNF19A, RNF19B, RNF2, RNF20, RNF207, RNF208, RNF213, RNF214, RNF216, RNF216P1, RNF217, RNF220, RNF224, RNF24, RNF25, RNF26,
RNF31, RNF32, RNF32-DT, RNF34, RNF38, RNF39, RNF4, RNF40, RNF41, RNF43, RNF44, RNF5P1, RNF6, RNF7, RNF8, RNFT1, RNFT2, RNGTT, RNH1, RNMT, RNPEP, RNPEPL1, RNPS1, RNU11, RNU12,
RNU4ATAC, RNU6ATAC, RO60, ROCK1, ROCK1P1, ROCK2, ROGDI, ROM1, ROMO1, RORC, RP9, RP9P, RPA1, RPA2, RPAIN, RPAP1, RPAP2, RPAP3, RPE, RPF1, RPF2, RPGRIP1L, RPH3AL, RPIA, RPL10,
RPL10A, RPL11, RPL12, RPL13, RPL13A, RPL13AP5, RPL14, RPL15, RPL17, RPL17-C18orf32, RPL18, RPL18A, RPL19, RPL21, RPL21P28, RPL22, RPL22L1, RPL23, RPL23A, RPL23AP53, RPL23AP7, RPL24, RPL26, RPL26L1, RPL27,
RPL27A, RPL28, RPL29, RPL3, RPL30, RPL31, RPL32, RPL32P3, RPL34, RPL35, RPL35A, RPL36, RPL36A, RPL36A-HNRNPH2, RPL36AL, RPL37, RPL37A, RPL38, RPL39, RPL39L, RPL4, RPL41, RPL5, RPL6, RPL7,
RPL7A, RPL7L1, RPL8, RPL9, RPLP0, RPLP1, RPLP2, RPN1, RPN2, RPP14, RPP25L, RPP30, RPP38, RPP38-DT, RPP40, RPPH1, RPRD1A, RPRD1B, RPRD2, RPRM, RPS10, RPS10-NUDT3, RPS11, RPS12, RPS13,
RPS14, RPS15, RPS15A, RPS16, RPS17, RPS19, RPS19BP1, RPS2, RPS20, RPS21, RPS23, RPS24, RPS25, RPS26, RPS27, RPS27A, RPS27L, RPS28, RPS29, RPS3, RPS3A, RPS4X, RPS5, RPS6, RPS6KA1,
RPS6KA3, RPS6KA4, RPS6KA5, RPS6KB1, RPS6KB2, RPS6KC1, RPS7, RPS8, RPS9, RPSA, RPTOR, RPUSD1, RPUSD4, RRAGA, RRAGC, RRAS, RRBP1, RREB1, RRM1, RRM2, RRM2B, RRN3, RRN3P3, RRP1, RRP15,
RRP1B, RRP36, RRP7A, RRP7BP, RRP8, RRP9, RSAD1, RSBN1, RSBN1L, RSF1, RSL1D1, RSL24D1, RSPH3, RSPRY1, RSRC1, RSRC2, RSRP1, RSU1, RTBDN, RTCA, RTEL1, RTEL1-TNFRSF6B, RTF1, RTF2, RTKN,
RTKN2, RTL10, RTL8C, RTN2, RTN3, RTN4, RTN4IP1, RTRAF, RTTN, RUBCN, RUFY1, RUFY2, RUMY1, RUMY2, RUMY4, RUNDC1, RUNDC3A, RUSC1, RUSC1-AS1, RUSC2, RUSF1, RUVBL1, RUVBL2, RWDD1, RWDD2A,
RWDD2B, RWDD3, RWDD4, RXFP4, RXRA, RXYLT1, RYBP, RYK, S100A1, S100A11, S100A13, S100A16, S100A2, S100A9, S100P, S100PBP, S100Z, S1PR2, SAAL1, SAC3D1, SACK1A, SACK1D, SACK1E, SACK1G, SACK1H,
SACM1L, SAE1, SAFB, SAFB2, SAGE1, SALL1, SAMD1, SAMD10, SAMD4A, SAMD4B, SAMD8, SAMHD1, SAMM50, SAMSN1, SAMTOR, SANBR, SAP130, SAP18, SAP25, SAP30, SAP30BP, SAP30L, SAPCD2, SAR1A, SAR1B,
SARAF, SARDH, SARM1, SARNP, SARS1, SARS2, SART1, SART3, SASH1, SASS6, SAT1, SAT2, SAV1, SAXO2, SAYSD1, SBDS, SBDSP1, SBF1, SBF2, SBK1, SBNO2, SC5D, SCAF1, SCAF11, SCAF4,
SCAF8, SCAI, SCAMP1, SCAMP2, SCAMP3, SCAMP4, SCAND1, SCAND3, SCAP, SCARB1, SCARB2, SCARF2, SCARNA13, SCARNA16, SCARNA17, SCARNA2, SCARNA27, SCCPDH, SCD, SCFD1, SCFD2, SCLT1, SCLY, SCMH1, SCML1,
SCN1B, SCN8A, SCN9A, SCNM1, SCNN1D, SCO1, SCO2, SCP2, SCRIB, SCRN2, SCRN3, SCRT1, SCRT2, SCYL2, SCYL3, SDC1, SDC2, SDC4, SDCBP, SDCCAG8, SDE2, SDF2, SDF2L1, SDF4, SDHA,
SDHAF1, SDHAF2, SDHAF3, SDHAF4, SDHAP1, SDHAP2, SDHAP3, SDHB, SDHC, SDHD, SDR39U1, SEC11A, SEC11C, SEC13, SEC14L1, SEC14L2, SEC14L4, SEC14L5, SEC16A, SEC22A, SEC22B, SEC22C, SEC23A, SEC23B, SEC23IP,
SEC24A, SEC24B, SEC24B-AS1, SEC24C, SEC24D, SEC31A, SEC61A1, SEC61A2, SEC61B, SEC61G, SEC62, SEC63, SECISBP2, SECISBP2L, SEH1L, SEL1L, SELENBP1, SELENOH, SELENOI, SELENOK, SELENOM, SELENOO, SELENOP, SELENOS, SELENOT,
SELENOW, SEM1, SEMA3B, SEMA3F, SEMA3G, SEMA4B, SEMA4C, SEMA4F, SEMA4G, SEMA6C, SEMA7A, SENP1, SENP3, SENP3-EIF4A1, SENP5, SENP6, SENP7, SEPHS1, SEPHS2, SEPSECS, SEPT5-GP1BB, SEPTIN1, SEPTIN10, SEPTIN11, SEPTIN2,
SEPTIN6, SEPTIN7, SEPTIN7P2, SEPTIN7P9, SEPTIN8, SEPTIN9, SERAC1, SERBP1, SERF2, SERF2-C15ORF63, SERGEF, SERHL2, SERINC1, SERINC3, SERINC4, SERINC5, SERP1, SERPINA10, SERPINA11, SERPINA4, SERPINA5, SERPINA6, SERPINB1, SERPINB6, SERPINB8,
SERPINB9, SERPINC1, SERPIND1, SERPINE1, SERPINE2, SERPINF1, SERPINF2, SERPINH1, SERPINI1, SERTAD1, SERTAD2, SERTAD3, SESN1, SESN2, SESTD1, SET, SETBP1, SETD1A, SETD1B, SETD2, SETD3, SETD4, SETD5, SETD6, SETD9,
SETDB1, SETDB2, SETMAR, SETX, SEZ6L2, SF1, SF3A1, SF3A2, SF3A3, SF3B1, SF3B2, SF3B3, SF3B4, SF3B5, SF3B6, SFMBT1, SFN, SFPQ, SFR1, SFRP5, SFT2D1, SFT2D2, SFT2D3, SFXN1, SFXN2,
SFXN3, SFXN5, SGCB, SGCE, SGF29, SGIP1, SGK2, SGK3, SGMS1, SGO1, SGO2, SGPL1, SGPP1, SGSH, SGSM2, SGSM3, SGTA, SGTB, SH2B1, SH2B2, SH2B3, SH3BGR, SH3BGRL2, SH3BGRL3, SH3BP1,
SH3BP2, SH3BP4, SH3BP5, SH3BP5L, SH3GL1, SH3GL3, SH3GLB1, SH3GLB2, SH3PXD2A, SH3PXD2B, SH3RF2, SH3TC1, SH3YL1, SHARPIN, SHB, SHBG, SHC1, SHC2, SHC3, SHCBP1, SHF, SHFL, SHISA7, SHKBP1, SHLD1,
SHLD2, SHMT1, SHMT2, SHPK, SHPRH, SHQ1, SHROOM1, SHTN1, SIAH1, SIAH2, SIGMAR1, SIK1, SIK2, SIK3, SIKE1, SIL1, SIN3A, SIN3B, SINHCAF, SIPA1, SIPA1L3, SIRAL1, SIRAL2, SIRPA, SIRT1,
SIRT2, SIRT3, SIRT4, SIRT5, SIRT6, SIRT7, SIVA1, SIX4, SIX5, SKA1, SKA2, SKA3, SKAP2, SKI, SKIC3, SKIC8, SKIDA1, SKIL, SKP1, SKP2, SLAIN2, SLBP, SLC10A3, SLC10A4, SLC10A7,
SLC11A2, SLC12A2, SLC12A4, SLC12A5, SLC12A6, SLC12A7, SLC12A9, SLC13A3, SLC13A5, SLC14A1, SLC15A2, SLC15A4, SLC16A1, SLC16A10, SLC16A11, SLC16A13, SLC16A3, SLC16A5, SLC16A6, SLC16A9, SLC17A2, SLC17A5, SLC17A7, SLC17A9, SLC18B1,
SLC19A1, SLC19A2, SLC1A4, SLC1A5, SLC20A1, SLC20A2, SLC22A17, SLC22A23, SLC22A3, SLC22A31, SLC22A4, SLC22A5, SLC22A7, SLC23A1, SLC25A1, SLC25A10, SLC25A11, SLC25A12, SLC25A13, SLC25A15, SLC25A16, SLC25A17, SLC25A19, SLC25A20, SLC25A21

Gene list: CEBPD
CCAAT/enhancer binding protein (C/EBP), delta. The protein encoded by this intronless gene is a bZIP transcription factor which can bind as a homodimer to certain DNA regulatory regions. It can also form heterodimers with the related protein CEBP-alpha. The encoded protein is important in the regulation of genes involved in immune and inflammatory responses, and may be involved in the regulation of genes associated with activation and/or differentiation of macrophages. The cytogenetic location of this locus has been reported as both 8p11 and 8q11. [provided by RefSeq, Sep 2010] (NCBI Entrez Gene Database, 1052)
Link: http://www.ncbi.nlm.nih.gov/gene/1052
